Organism: Homo sapiens
Source: Harmonizome dataset GO Molecular Function Annotations 2025
Set type: molecular function
Association: gene-molecular function associations from curated gene annotations
Measurement: association by literature curation

Genes (7):
- LCAT (lecithin-cholesterol acyltransferase)
- CES1 (carboxylesterase 1)
- LIPE (lipase E, hormone sensitive type)
- CEL (carboxyl ester lipase)
- SCGB1D1 (secretoglobin family 1D member 1)
- NCEH1 (neutral cholesterol ester hydrolase 1)
- LDAH (lipid droplet associated hydrolase)

Gene set: sterol ester esterase activity
Link: http://amigo.geneontology.org/amigo/term/GO:0004771
